microRNA set: integrin alpha2-beta1 complex (GO:0034666)
Species: Homo sapiens
Database: miEAA, GO Annotations indirect mature

microRNAs (146):
- hsa-miR-103a-3p
- hsa-miR-106a-5p
- hsa-miR-106b-5p
- hsa-miR-107
- hsa-miR-124-3p
- hsa-miR-1247-3p
- hsa-miR-1255a
- hsa-miR-1255b-5p
- hsa-miR-1293
- hsa-miR-1297
- hsa-miR-130b-3p
- hsa-miR-134-5p
- hsa-miR-143-3p
- hsa-miR-1468-3p
- hsa-miR-15a-5p
- hsa-miR-15b-5p
- hsa-miR-16-5p
- hsa-miR-17-5p
- hsa-miR-183-3p
- hsa-miR-183-5p
- hsa-miR-186-5p
- hsa-miR-18a-5p
- hsa-miR-18b-5p
- hsa-miR-1910-5p
- hsa-miR-192-5p
- hsa-miR-195-5p
- hsa-miR-196a-3p
- hsa-miR-1976
- hsa-miR-19a-3p
- hsa-miR-19b-3p
- hsa-miR-20a-5p
- hsa-miR-20b-5p
- hsa-miR-2114-5p
- hsa-miR-215-5p
- hsa-miR-218-5p
- hsa-miR-221-5p
- hsa-miR-223-3p
- hsa-miR-25-3p
- hsa-miR-26a-5p
- hsa-miR-26b-5p
- hsa-miR-29a-3p
- hsa-miR-29b-3p
- hsa-miR-29c-3p
- hsa-miR-302a-3p
- hsa-miR-302b-3p
- hsa-miR-302c-3p
- hsa-miR-302d-3p
- hsa-miR-302e
- hsa-miR-30a-5p
- hsa-miR-3121-5p
- hsa-miR-335-5p
- hsa-miR-3529-3p
- hsa-miR-3609
- hsa-miR-3622b-5p
- hsa-miR-363-5p
- hsa-miR-371a-5p
- hsa-miR-371b-5p
- hsa-miR-372-3p
- hsa-miR-372-5p
- hsa-miR-373-3p
- hsa-miR-373-5p
- hsa-miR-375-3p
- hsa-miR-3910
- hsa-miR-3919
- hsa-miR-424-5p
- hsa-miR-4279
- hsa-miR-4292
- hsa-miR-4308
- hsa-miR-432-3p
- hsa-miR-4452
- hsa-miR-4465
- hsa-miR-4468
- hsa-miR-4483
- hsa-miR-4493
- hsa-miR-4506
- hsa-miR-4521
- hsa-miR-455-3p
- hsa-miR-4694-5p
- hsa-miR-4697-3p
- hsa-miR-4720-3p
- hsa-miR-4720-5p
- hsa-miR-4722-3p
- hsa-miR-4735-3p
- hsa-miR-4740-3p
- hsa-miR-4796-3p
- hsa-miR-4799-3p
- hsa-miR-4804-3p
- hsa-miR-497-5p
- hsa-miR-5001-3p
- hsa-miR-5004-3p
- hsa-miR-513c-5p
- hsa-miR-514b-5p
- hsa-miR-519d-3p
- hsa-miR-520a-3p
- hsa-miR-520b-3p
- hsa-miR-520c-3p
- hsa-miR-520d-3p
- hsa-miR-520e-3p
- hsa-miR-520f-3p
- hsa-miR-526b-3p
- hsa-miR-539-5p
- hsa-miR-548ac
- hsa-miR-548ah-5p
- hsa-miR-548aj-5p
- hsa-miR-548at-5p
- hsa-miR-548aw
- hsa-miR-548az-5p
- hsa-miR-548bb-3p
- hsa-miR-548d-3p
- hsa-miR-548f-5p
- hsa-miR-548g-5p
- hsa-miR-548h-3p
- hsa-miR-548n
- hsa-miR-548t-5p
- hsa-miR-548x-5p
- hsa-miR-548z
- hsa-miR-5588-5p
- hsa-miR-5680
- hsa-miR-580-3p
- hsa-miR-605-3p
- hsa-miR-6126
- hsa-miR-616-5p
- hsa-miR-636
- hsa-miR-649
- hsa-miR-6513-3p
- hsa-miR-6727-3p
- hsa-miR-6744-5p
- hsa-miR-6745
- hsa-miR-6747-3p
- hsa-miR-6756-5p
- hsa-miR-6766-5p
- hsa-miR-6778-3p
- hsa-miR-6787-3p
- hsa-miR-6791-3p
- hsa-miR-6791-5p
- hsa-miR-6829-3p
- hsa-miR-6836-3p
- hsa-miR-6838-5p
- hsa-miR-6885-3p
- hsa-miR-769-5p
- hsa-miR-8062
- hsa-miR-8073
- hsa-miR-873-5p
- hsa-miR-891b
- hsa-miR-9-3p
- hsa-miR-93-5p
